regulation of cytoplasmic translation
Aspergillus nidulans FGSC A4, Gene Ontology annotations

Any process that modulates the frequency, rate or extent of cytoplasmic translation.

Identifier: GO:2000765
Parent terms: is a regulation of translation
Regulates: regulates cytoplasmic translation
Child terms with annotated genes: regulation of cytoplasmic translational initiation (2); regulation of cytoplasmic translation in response to stress (1); negative regulation of cytoplasmic translation (2); positive regulation of cytoplasmic translation (2)
Aspect: biological process
Evidence codes: IEA electronic annotation

Genes annotated directly (1):
- cpcB (guanine nucleotide-binding protein subunit beta): involved in, IEA

Further genes annotated to more specific terms (5):
- ANIA_05111 (putative zinc knuckle domain protein (Byr3))
- gisB (putative zinc knuckle nucleic acid binding protein)
- skpA (SCF ubiquitin ligase subunit skpA)
- ded1
- ANIA_10734 (putative translational activator)
